protein deglycase activity
Xenopus tropicalis, Gene Ontology annotations

Catalysis of the removal of a sugar or dicarbonyl from a glycated L-arginine, L-lysine or L-cysteine residue within proteins that have been attacked and modified by glyoxal or 2-oxopropanal.

Identifier: GO:0036524
Synonyms: glyoxylase III
Parent terms: is a hydrolase activity, acting on carbon-nitrogen (but not peptide) bonds, in linear amides; is a catalytic activity, acting on a protein
Aspect: molecular function
Evidence codes: IEA electronic annotation

Genes annotated directly (1):
- park7 (parkinson protein 7): enables, IEA
